Gene set: MP_ABNORMAL_PEROXISOME_PHYSIOLOGY
Species: Mus musculus
Database: MSigDB 2026.2.Mm, Mammalian Phenotype Ontology
Description: any functional anomaly of the small organelle enclosed by a single membrane that contains peroxidases and other enzymes involved in a variety of metabolic processes including free radical detoxification, lipid catabolism and biosynthesis, and hydrogen peroxide metabolism
Exact source: MP:0020847

Members (5):
- Ehhadh (enoyl-Coenzyme A, hydratase/3-hydroxyacyl Coenzyme A dehydrogenase)
- Nudt7 (nudix hydrolase 7)
- Pex11b (peroxisomal biogenesis factor 11 beta)
- Pex13 (peroxisomal biogenesis factor 13)
- Plekha5 (pleckstrin homology domain containing A5)
